Regulator: mmu-miR-29a-3p
Species: Mus musculus
Database: RegNetwork

Targets (855):
Ky, Megf11, Tfec, Tlk2, Nckap5l, Qki, Cemip, Dtna, Ak3, Proser1, Col26a1, Prpf40a, 4921524J17Rik, Ddx3x, Poglut2, Zfp142, Nrbp1, Slc22a7, Ctnnbip1, Fam110a, Diablo, Ndrg4, Ywhae, Orai3, Ophn1,
Pcdha5, Ythdf1, Smpdl3a, Ddx1, Rnf13, Bak1, Psme4, Bmf, Snx24, Elavl4, Tnrc18, Slc31a1, Phf21a, Pcdha6, Adam12, Erp44, Pcyt1b, Atrn, Col16a1, Pitpnm3, Tsc22d3, Klhdc3, Stmn2, Dot1l, Usf3,
Kirrel1, Fam193b, Senp1, Rnls, Ppp1r3d, Drd1, Bora, Josd1, Kcnc1, Il21, Ccser2, Oas1h, Abhd4, Oxtr, Arnt, Ccdc88a, Trp53inp2, Hapln1, Fam167a, Med26, Pdgfc, Col4a4, Mmel1, Col4a1, Crispld1,
Hdac4, Arl4a, Sox12, Smpd3, Glis2, Scai, Nav1, Mycn, Cldn1, Il1rap, Atp13a1, Stau1, Ctsf, Pgap2, Map4k4, Tbx21, Matcap1, Cstdc1, Nfic, Kbtbd8, Frmd4a, Ybx3, Akap19, Sack1f, Lin7a,
Cdc42, Ptafr, Lims1, Dtx4, Strn3, Ccnj, Dio2, Sike1, Rhobtb1, Igsf1, Plekha1, Pdcd11, Prpf3, Insig1, Grip1, Wbp1l, Fbxl20, Stx1a, Tll1, Arhgef5, Ing4, Nap1l3, Col27a1, Dtwd2, Pten,
Ptprd, Bbc3, Dip2c, Gid4, Acap3, Cav2, Atad2b, Sptlc2, Agtr2, Snx22, Mapk8, Sppl2b, Lasp1, Sfrp4, Adam22, Tfap2c, Hinfp, Stmp1, Cnot6, Dusp22, Gtpbp2, Tmem101, Rmnd5a, Emid1, Zfp36,
Ifi30, Igsf9, Mfap3, Zfp568, Sack1g, Mafb, Klf4, Socs7, Ccdc80, Nav3, Trim63, Klhl32, Kcnc2, Ttc14, Pcdha9, Eva1b, Dhps, Loxl4, Gpx7, Hs3st3b1, Faim, Cep68, Pitpnm2, Rbm27, Dctn6,
Mblac2, Zbtb34, C1qtnf3, Armcx3, Sestd1, Armh3, Xpnpep1, Cyb561d1, Slc25a22, Tpk1, Zfx, Sgk1, Dnaaf6, Ltbr, Pcdh17, Cnr1, Trim37, Ccna2, Abcg5, Dnm3, Mga, Adam23, Calm3, Per3, Dolpp1,
Traf3, Hbp1, Asb3, Klhl25, Zfp366, Adcyap1r1, Elac1, Ppm1e, Dbt, Hrk, Sptan1, Gmfb, Epc1, Srgap2, Fubp1, Pcnx1, Stambpl1, Rev3l, Kmt5c, Nsd1, Osbp, Hoxd3os1, Rab40c, Slc4a7, Pmp22,
Mtmr4, Hecw1, Dppa3, Kmt5a, Cnpy1, Zfp644, Mical2, Col24a1, Lep, Btla, Tspan9, Rnf125, Samd4b, Tmem183a, Zfp346, Arpp19, Tnfaip1, Slc43a2, Pakap, Rnd1, Slc35b2, Chrd, Gabpb2, Nudt11, Otud4,
Tmem169, Tgfb2, Pitpna, Fbn2, Pomk, Fzd5, Dusp2, Nrsn1, Nras, Dnajc27, Fer, Rab15, C77370, Lmnb1, Ddx3y, Hmgcr, Strn4, Aff4, Pdgfb, Col1a1, Fam168b, Retreg3, Ibsp, Wdr59, Efna5,
Adam19, Slc16a1, Map2k4, Cd276, Blm, Pan2, Pcdha11, Nrxn3, Zfp354a, Fign, Ypel2, Cdkl2, Dip2b, Trp53inp1, Tfeb, Rab14, Bahd1, Ldlrad3, Shroom2, Dicer1, Rps6kc1, Thoc1, Nrep, Taf5, Nkiras2,
Tmeff1, Sec31b, Erc1, Pcdha7, Tnfrsf1a, Dusp18, Zfp385c, Spns1, Trafd1, Nol4l, Ifng, Ctnnd1, Capn7, Zdhhc5, Hnrnpul1, Fam76b, Zfp36l1, Gtf2e2, 4921509C19Rik, Atg16l2, Robo1, Prkn, Creb5, Rere, Appl1,
Ing2, Rbm28, Spry1, Cecr2, Garre1, Il5ra, Nckipsd, Arvcf, Mmp2, Dnmt3b, Upk1b, Stk35, Klhl28, Mpzl1, Brwd3, Dab1, Tbc1d7, Ttll6, Col11a1, Wfdc3, Fbxo42, Sh3bp5l, Mybl2, Ccdc158, Rrp12,
Yy1, Col22a1, Atg9a, Slc1a2, Kctd5, Ankrd13b, Rybp, Spink6, Sh3rf3, Zfp704, Lysmd1, Nebl, Kif26b, Impdh1, Tcerg1l, Kctd15, Zmym4, Gng12, Zfp445, Itga5, Gfra3, Trib2, Zbtb40, Mark3, Ppip5k2,
Hexa, Plekhf2, Hat1, Sdc2, Zfyve26, Slc35b3, Vcl, Dcaf7, Spen, Pcdha12, Zfp113, Rlf, Cep43, Sbf2, Elf2, Dgkk, Dgkd, Kif26a, Scn3b, Cbx4, Hycc2, Samtor, Mest, Prrc2c, Nup160,
Abcb6, Mapkbp1, Nufip2, Col2a1, Slc5a8, Eln, Sparc, Pik3r3, Akap17b, Cd244a, Purg, Bach2, Ankrd52, Serinc5, Thsd4, Rexo1, Col5a2, Pdgfa, Nckap5, Pdhx, Prr3, Col4a2, Lysmd4, Smarcc1, Stag2,
Dsg1c, 1700110I01Rik, Elmo2, Kctd20, Dag1, Gxylt2, Igf1, Tpm1, Rala, Akt3, Pdik1l, G6pc1, Enpp2, Tcp11l2, Ppm1d, Pik3r1, Nkrf, Zbtb10, Prr14l, Hip1, Col8a1, Rcor1, Chst2, Dab2ip, Tmod3,
Pthlh, Atp1b1, Slc30a10, Col19a1, Amfr, Metap2, Fez2, Hapstr1, Ndst1, Cxcl9, Rlim, Slc71a2, Insrr, Stx17, Mapk10, Gpr156, Ercc6, Bmal1, Vps37c, Eml6, Arhgap28, Mfap2, Sspn, Csrnp2, Azin2,
Fbn1, Hcn1, Zfp362, Entpd7, Bmpr1a, Frem1, Ednrb, Mief1, Rnf169, Erp29, Ptbp3, Nktr, Brd8dc, Srcin1, Prkg1, Ccdc117, Fmn1, Larp4, Col7a1, Elp3, Setdb1, Elmod2, Zfp282, Iffo1, Zfp46,
Elovl4, Clrn3, Sypl2, Slc37a3, Has3, Amot, Bace1, Gpcpd1, Snx8, Dgkh, Adgrb1, Tlcd3b, Ap4e1, Gpr85, Kmt5b, Tbc1d13, Baiap2, Akip1, Ehhadh, Brca1, Clmn, Prkra, Eml5, Mllt11, Rnf214,
Vps25, Atxn1l, Col4a6, Pcdha4, Pcgf3, Dclre1b, Ireb2, Tmem161b, AI593442, Ark2c, Fam219b, Tanc1, Atxn7l3b, Ncor2, Epha1, Asb11, Ric1, Mbtd1, Sh2b1, Usp42, Pdgfra, Slco5a1, Mier3, Sh3glb1, Abhd5,
Stard8, Iffo2, Col4a3, Spryd3, Arf2, Rnf138, Gng2, Natd1, Vash2, Pcdha2, Ric8a, Nasp, Pex5, Nfat5, Rab6b, Usp34, Per1, Ss18l1, Fam184b, Fos, Fam131b, Col4a5, Ptprk, Ace2, Chic2,
Atp1b4, Zdhhc21, Rfx7, Pigo, Tiam1, Enpp5, Col9a1, Spry4, Thoc2, Sidt1, Dnmt3a, Ubn1, Asgr1, Pik3cb, Ppic, Tmem33, Rnf5, Plp1, Tnrc6b, Mfap5, Ino80d, Phc1, Gcsh, Cpsf7, Tsc22d4,
Pcdhac1, Dlg2, Timd2, Ttc39a, Dnajc8, Isl1, Rnf19a, Cd38, Rps15a, Rnd3, Col3a1, Celf2, D430041D05Rik, Camk2g, Dpp3, Morf4l1, Eml4, Arhgap36, Ski, Banp, Sms, Onecut2, Mmp24, Icos, Cnih1,
Rela, Ptx3, Schip1, Asph, Vps26b, Plppr4, Lamc1, Med12, Plppr5, 9530068E07Rik, Mapre2, Ndc1, Col5a1, Amer1, Urm1, Spata2l, Mlf1, Idh2, Slc39a9, Xkr7, Sfpq, Lox, Col1a2, Dnajb11, Paip2,
Kif3c, Lsm11, Nfia, Pigm, Adamts9, Btg2, Camk1d, Ptp4a1, Tmem229b, BC068281, Klf12, Pcdha1, Ccnyl1, Daam1, Col6a3, Lpar3, Tnfrsf4, Ptrh1, Tmem127, Morc4, Lpl, Sp1, Map6, Hnf4g, Bcl2l2,
Ephb3, Snn, Chsy1, Tmem65, P3h1, Bsdc1, Slc30a3, Scamp5, Calu, Lig3, Ssc4d, Gsk3b, Adamts18, AI118078, Ern1, Nfatc3, Klf2, Glycam1, Ppp4r3b, E2f7, Erlin2, Zer1, Mcl1, Jarid2, Wdr26,
Pcsk4, Spsb4, Ncoa4, Tdg, Fras1, Kat7, Ank1, Wdfy1, Nlrx1, Pxdn, Rarb, Adamts20, Traf4, Macrod2, Larp4b, Nphp4, Tmem236, Agpat4, Ppp2ca, Cntnap4, Cpeb3, Emp1, N4bp2l1, Cpeb1, Papola,
Hspg2, Narf, Setd5, Ank3, Tspan14, Daxx, Msx1, Prickle2, Arrdc4, Gab1, Ankrd49, Unc13b, Zbtb5, Rap1gds1, Dcx, Itgb1, Ubn2, Rapgefl1, Cox10, Zfp641, Col15a1, Def6, Ccnl2, Npas4, Slc6a2,
Foxj2, D630045J12Rik, Las1l, Arfgef2, Mxi1, Bsnd, Ankrd13c, Fbxw9, Ccnd2, Pdgfrb, Timcc, Tspan4, Kdm2a, Smarce1, Gjd2, Adamts17, Eomes, Prelp, Hbegf, Bcl11b, Dennd1b, Tet1, Zfp91, Gan, Dpysl2,
Lmtk2, Gtf3c4, Gcsam, Tectb, B3gnt8, Ifi203, Npas3, Cbx5, Etv4, Gpr37, B230219D22Rik, D630039A03Rik, Palm, Abcc3, Tmem86a, Pcdhac2, Dbf4, Cdc7, Parg, Camta1, Frat2, Arrdc3, Sun1, Hlf, Blmh,
Adamts15, Hmgn3, Col5a3, Fermt2, Fem1b, Kdm5c, Ubtd2, Tmc5, Calcr, Ntrk2, Ctps1, Ubfd1, Patz1, Smtnl2, Islr2, Tubb2a, Bdh1, Tubb2b, Xkr4, Ddx4, Hmcn1, Vegfa, Pcdha3, Rtel1, Pcdha8,
Luzp1, Ptprt, Ano2, Atad5, Fbrs, Pcdha10, Reps2, Kdm5b, Dpysl5, Bicd1, Lif, Rhox8, Ctdspl2, Hdac1, Ube2k, Fbxw7, Auts2, Syncrip, Sh3tc2, Tet2, Rab30, Kcnc3, Gfod1, Treml1, Dennd2c,
Nfatc4, Pkmyt1, Mat2a, Morf4l2, Kdm6b
